HES7 (hes family bHLH transcription factor 7)
Homo sapiens, ChEA3 tissue library, hematopoietic

Content: genes co-expressed with the factor in samples of this tissue

Co-expressed genes (300):
HINT3, CTC1, GBP1P1, IGLV3-4, ELK2AP, AC004870.5, TMC5, MAPKAPK5P1, RP11-677O4.4, IGLCOR22-2, HNRNPABP1, SLC25A48, PCMTD1P1, SCAND3, CNOT7P2, EMX2, HMGB4, OR4F16, OR4F29, TMEM107, SNX18P14, CTB-60B18.22, KCNK16, PPM1N, MEIOSIN,
ACTR3BP3, RP11-702C7.2, OPN1MW3, RAC1P9, RP5-875O13.6, EXOC7P1, CELF5, CYP2G2P, ASS1P5, RP11-451H23.2, CEACAM18, AC064850.4, RPL12P34, GFY, RP4-799P18.5, RPL12P23, CSKMT, RP11-748H22.1, RP11-707M1.1, SOWAHB, LMO3, IFNL4, ZNF75A, PGLYRP2, ZNF66,
UBTFL9, AC073150.6, CFAP157, CACNA1E, DUX4L45, RPS3AP46, KLF14, RP11-500M8.6, AC091493.1, SNRPGP2, DPP9, HMGN1P14, ARL6IP1P2, TUBA3C, ZNF280A, ADRB1, CTB-54O9.9, ADAMTS18, SCUBE1, EFR3B, GCM1, CTC-534B23.1, OR51A5P, NEFHP1, ST13P2,
ZNF324B, ALOX12P1, FGF18, RP13-582O9.6, SNHG32, RP11-69H7.2, RNASEH1P1, MTHFD2P1, SIAE, SDC3, GRIA4, RTL3, LA16C-60G3.7, SFTPC, PCNX2, RGS7BP, RP5-874C20.7, OR51G2, KNCN, TAGLN2P1, SOX8, NDUFS7, NPM1P14, RPL3P8, AC004386.4,
NTMT2, H2AC25, AC024067.1, DPP6, C19orf48P, SLC16A11, ENPP1, RP11-9E13.4, MDGA2, PES1P1, NOVA1, POU2F3, CDKL1, NF1P8, CELF4, RABGGTB, ANHX, SAMD13, GATA5, GPR85, SLC35G6, FOXD4L4, C12orf57, UBTFL11, LHX8,
SFI1, HBZP1, TRIM72, RP11-320A16.1, PPIL6, NIFKP4, GPR35, KLHL4, BATF2, TFAP2C, BCDIN3D, AC004066.2, RP11-438L7.3, AP004290.1, RP11-43P5.1, PRAC2, KLF17P1, SLC6A10P, RP11-107P7.6, ARHGAP44, RPS2P45, KLLN, SALL1P1, RBFOX1, H3C9P,
ACTN2, PRAMEF12, ABC13-47488600E17.1, AADACL3, RP11-451G4.2, RPTN, OR52B4, HTATSF1P1, PCMTD1P2, FAM110D, OXCT2, SYCP3, WDR74, PDGFA, VN1R79P, PSG2, PAK5, CACNA1I, RBP3, OR51T1, ROR1, ZNF688, NOP56, BLTP3A, RP11-436M15.1,
ALG14, RAB12, DGAT2L6, RP11-93O17.2, FARSBP1, LRRC37A, RP4-539M6.18, CUX2P1, CTC-559E9.12, MIR9-1HG, CNKSR2, PCDH17, CALB1, CHST5, RP11-462H3.2, CACNA1A, AWAT1, ZNF578, IL1RAPL1, GM2AP2, OPRK1, CACNG7, RP11-719N22.1, CFAP99, RPL13P6,
SEC63P2, PCDHB10, DNAJB12, RP11-444B24.2, ZNF859P, RP11-566K19.11, SLC22A8, GPR15LG, OR6V1, QRFP, AC006014.7, ELOA3BP, PNKDP1, F8A2, P2RX2, ABC7-42418200C9.1, TAF1D, CT62, PCDHA11, FCRLB, RBMX, OR2L5, ST13P18, OR2J2, DUXAP6,
PGBD4, ADAM24P, RFPL4AP1, DNAAF19, RP11-146E13.5, FCGR2A, MSX1, MROH2B, FOLR1, PRAMEF8, BRAT1, DSCAML1, KLHL25, CPEB1, TRIML2, RP11-583F24.3, DNAJB5P1, TIMM50, CTD-2062F14.2, RTL1, RPSAP39, USF1, CH17-164J11.1, OSBPL9P4, LA16C-60H5.7,
RP11-263F14.3, SMPD4P2, OR2L3, ANO7L1, ZBED1P1, RP11-399D15.1, MAPKBP1, RP11-540D14.8, GABBR2, AC083899.1, ASS1P7, ZSCAN12P1, KCNMB4, FGF8, FSD2, RP11-113I24.1, ADAM20P3, ATP8A2, PLEKHB1, FLRT1, OTOL1, ZNF402P, NXF2B, MYOG, RP11-536P16.5,
CMYA5, AC002069.6, PPP1R26P4, TSPY15P, RP1-43O17.1, NTF6G, OR5BQ1P, PPIAL4G, CDY3P, AC004945.1, UST, BOD1P2, USP17L12, RP11-378I6.2, USP17L19, ELL2P4, KB-1410C5.1, AE000660.21, OR2T7, RP11-218C23.1, OR2L2, RP11-776A13.2, RP11-47A17.2, OR4C48P, CALB2
